Organism: Homo sapiens
Source: DSigDB
Evidence: kinase inhibitor profiling, Roche panel

Targets (1):
- PDPK1 (3-phosphoinositide dependent protein kinase 1): Ki 7.94328 nM

Compound: Kinome_2482
